Organism: Homo sapiens
Source: Harmonizome dataset HMDB Metabolites of Enzymes
Set type: metabolite
Association: protein-metabolite associations by manual literature curation
Measurement: association by literature curation

Genes (34):
MOGAT3, MOGAT1, APOA5, SLC27A1, APOA1, APOA4, LIPE, CPT2, CETP, MOGAT2, PNLIP, CPT1A, DGAT1, LIPC, PLB1, PNPLA4, CPT1B, CEL, MGLL, P4HB, CD36, LPL, LIPF, LIPA, DGAT2,
APOC3, MTTP, PNLIPRP1, APOB, PNPLA3, CES1, PNLIPRP2, APOE, LIPG

Gene set: TG(20:1(11Z)/20:4(8Z,11Z,14Z,17Z)/18:4(6Z,9Z,12Z,15Z))
Link: http://www.hmdb.ca/metabolites/HMDB50788
